# interleukin-11 binding

Organism: Homo sapiens
Source: Gene Ontology annotations
Aspect: molecular function
Evidence codes: IBA biological aspect of ancestor; IEA electronic annotation

Binding to interleukin-11.

Genes annotated directly (4):
- CNTFR (ciliary neurotrophic factor receptor): enables, IBA
- IL11RA (interleukin 11 receptor subunit alpha): enables, IBA
- IL6R (interleukin 6 receptor): enables, IBA
- IL6ST (interleukin 6 cytokine family signal transducer): contributes to, IEA

Identifier: GO:0019970
Synonyms: IL-11 binding
Parent terms: is a growth factor binding; is a cytokine binding
